# MP_ABNORMAL_EMBRYO_MORPHOLOGY

Organism: Mus musculus
Source: MSigDB 2026.2.Mm, Mammalian Phenotype Ontology

any structural anomaly of an embryo

Members (1739):
Traf3ip1 Sfr1 Kcnh2 Exoc3l2 Stat3 Cdkn1c Washc4 Lama1 Fkbp8 Gnpda1 Nufip2 Cxadr Suz12 Atp1b1 Orai1 Pdcd10 Pygo2 Pax8 Hoxa1 Palld Zfr Mab21l2 Fbln1 Rhbdf1 Icmt
Ube2i Nf2 Phox2b Rps6kb1 Lrp1 Slc36a1 Lmbrd1 Pgp Hcfc1 Kit Ssr3 Disp1 Lasp1 Mga Raf1 Spty2d1 Dhx8 Xpo5 Fbxl5 Mtpap Slc35b4 Llgl1 Lonp1 Txn2 Ripply2
Smad4 Cux2 Hhat Lias H13 Has2 Inhba Ndufa13 Ehbp1l1 Atp1b3 Ctnnal1 Pccb Arhgap1 Rbm12 Chmp7 Csk Adar Socs3 Sirt1 Pkn2 Plk4 L3mbtl2 Junb Dvl2 Strn3
Zfp710 Hes1 Usp7 Tenm4 Lin9 Osbp Sumo2 Zfp568 Rab2a Apbb2 Dennd1a Zfx Calu Mgat1 Phgdh H2az1 Bub3 Gins3 Pik3c3 Gmps Arhgap29 Gpr107 Cxxc1 F2r Sox4
Dact1 Cdan1 Stk11 Tfam Tfrc Pkd1 Asb2 Kif3b Chp1 Xist Dad1 Tfg Lrp2 Ncapg2 Orc6 Mlst8 Folr1 Ipo9 Vcam1 Fras1 Egln1 Ctu1 Ddc Map2k1 Tet1
Htt Dlx6 Col5a2 Ttbk2 Ncoa6 Rangap1 Tfdp1 Rspo2 Xrn1 Fzd3 Cbx6 Trim33 Crispld2 Hs6st1 Cert1 Furin Pole2 Ndrg3 Ptk2 Lmx1a Nsun3 Ubr2 Glrx3 Wnt7a Tmem100
Fdft1 Cox7c Tcf7l1 Med11 Sars1 Ubiad1 Fktn Exosc2 Wnt4 Rbbp6 Tctn1 Snai2 Eif4e Romo1 Lipt2 Brd2 Bltp1 Xpnpep1 Pknox1 Dot1l Myf6 Eif4h Pcsk5 Tmem131 Rictor
Pcnp Arfrp1 Aars2 Ppfibp1 Ndufs2 Tdg Znhit3 Wasl Gata1 Nsdhl Rpl10a Lamtor2 Fscn1 Spint2 Invs Xpot Fn1 Arhgap35 Ppp1r8 Ddx18 Wdr11 Myo10 Rbms1 Gatad2a Ror2
Tcof1 Isl1 Pcnt Fbxw7 Nipbl Gcsh Ubb Nr4a3 Dync2i2 Tbc1d32 Adnp Xrcc2 Pak2 Slc25a11 Fgf16 Ufsp2 Ecsit Fosl1 Cacna1s E2f3 Prmt1 Amer1 Tfb1m Szt2 Gmeb2
Tgds Cdk1 Dync2h1 Apex1 Pitx2 Mest Snai1 Bcl10 Ddx3x Mcm10 Rc3h1 Fli1 Elavl1 Wee1 Psph Ets2 Ncstn Gata4 Ptpmt1 Tent5c Gata3 Dhx29 Fxn Oser1 Reck
Papola Vhl Sh3pxd2a Mbtps1 Ednra Ptpn9 Fgf15 Rala Spint1 Rae1 Tomm70a Ndufs8 Wdpcp Prrc2b Acat2 Eya1 Nelfb Lfng Rprd2 Atp11a Zc3h4 Taf13 Ppil1 Smarcc2 Eomes
Inpp5a Clxn Gpr161 Ybx1 Alg8 Ola1 Cog1 Hoxd13 Cyp26b1 Bcor Rad50 Rsf1 Zfpm1 Pik3ca Tbx6 Togaram1 Eif3e Smchd1 Katnb1 Blm Lama5 Carm1 Rapgef2 Phactr4 Actn4
Dnajb6 Nup50 Snap23 Kctd15 Dkk1 Plxnb2 Pinx1 Fgd1 Apc Celsr1 Ubc Ccdc134 Dync2i1 Ift25 Prim1 Usp9x Mib1 Eny2 Srsf6 Nckap1 Sfn Lpar4 Fstl1 Mybl2 Ddx11
Cyp26a1 Zwilch Barx1 Mapk1 Slc39a9 Tgfb2 Rexo1 Cdk4 Cdk12 Myc Ctdp1 Rasip1 Polb Gdf5 Zmym2 Atp13a1 Fhip1a Myh9 Gnb1l Ddx59 Erg Pou5f1 Kdm2a Noc3l Six1
Aatf Racgap1 Pax3 N6amt1 Wdr91 Thbd Etl4 Scfd1 Kat14 Nmnat2 Emx2 Eif4g2 Uqcc3 Cul5 Hira Tor1aip1 Acvr2a Skic3 Tjp1 Med24 Chrnb1 Wdr25 Ccdc59 Stxbp3 Wnt5a
Slc39a4 Tmem67 Twsg1 Coq7 Smo Atg13 Braf Wdhd1 Tbx18 Asf1a Alx3 Actr3 Zic5 Cox18 Tead4 Akap13 Pes1 Ppp4c Dpm1 Gbx2 Ankrd17 Traf4 Sall4 Borcs5 Map3k7
Krit1 Ubr4 Cables2 Brpf1 Vegfa Creb3l2 Scx Ckap4 Zpr1 Smg9 Brca2 Cubn Nf1 Kat2a Trim28 Hes7 Bcs1l Osr1 Cnbp Ift43 Gclc Lztfl1 Wdr35 Setd5 S100a8
Ap2b1 Nkx2-5 Rsu1 Cwc22 Flcn Dmrt2 Commd9 Trappc12 Stil Zbtb17 Max Ccnf Hic1 Fastkd5 Ephb4 Ttn Ltbp1 Picalm Gli2 Casc3 Robo3 Dynll1 Morc2a Zc3h11a Actg1
Cgn Tgfbr2 Fhod3 Eda Mrps18c Rbm3 Nbn Sco2 Dolk Fech Eml3 Mef2c Pptc7 Tnnt2 Fadd En1 Med28 Trim45 Exoc3l4 Ppp1r35 Kif5b Lig1 Cpd Rbm48 Flii
Rab10 Arl13b Rpain Chtop Npat Lzts2 Amn Nsmce1 Elf5 Crim1 Vps25 Frem2 Cir1 Bcl9l Uggt1 Smarcad1 Timm22 Ubtf Sox10 Hells Tmem216 Atad3a Med16 Hcfc1r1 Znhit2
Pkd2 Clec16a Fen1 Bicc1 Ctnna1 Pomt2 Sp1 Mafb Lefty2 Slc7a7 Tial1 Hacd2 Gpatch8 Sowahb Tfap2c Lrp4 Senp2 Axin2 Ttk Gdf11 Pcgf3 Unc5b Hyal2 Emsy Cops3
Acvr1 Rere Nfatc1 Calr Tsix Tlx2 Sptb Polr1b Ckap5 Epha2 Marcks Rnf31 Ddx31 Mybphl Isyna1 Ankmy2 Myo18a Gab3 Rbx1 Nup214 Gna13 Dbn1 Cited2 Hgf Incenp
Cenpo Pus3 Pdpk1 Lmx1b Ern1 Dis3l Rad9b Cdc7 Itgav Ranbp2 Arnt Thoc1 Traip Rptor Rtel1 Lrp6 Gt(ROSA)26Sor Flnc Dnmt3b Ndufs7 Noto Metrn Eif4b Fbxo5 Frs2
Nr2f2 Cfap276 Por Tedc2 Vax1 Cse1l Akap17b Mks1 Mrps22 Gata2 Apob Dap3 Ift88 Vps4a Vps37a Bmpr1a Crebbp Yy1 Sos1 Dlg5 Uhrf1 Nifk Cdk20 Ovol2 Trf
Surf1 Ubxn7 Ift46 Hsd17b7 Dll4 Fdx1 Snap25 Npm1 Map3k4 Tuba1a 4933427D14Rik Cox17 Cpap Tgfb1 Fgf4 Lig4 Mesd Sdhaf2 Ctnnb1 Plac1 Rnf126 Prpf8 Piezo2 Tctn2 Huwe1
Pfdn5 Prl4a1 Isy1 Isca1 Ptov1 Ift122 Pax9 Dis3l2 Mtor Borcs6 Ift52 Sbds Slc34a2 Bloc1s2 Rexo2 2700049A03Rik Elof1 Laptm4b Cops5 Tbx15 Rpl24 Alg6 Hdac7 Ctdnep1 Jarid2
Drap1 Trappc4 Eng Hemgn Exosc1 Col2a1 Grb2 Kif7 Arhgef7 Nat2 Foxc2 Fam20b Hsd17b12 Fat4 Ehmt2 Kmt2b Kansl3 Stt3b Usb1 Tgs1 S100a16 Arc Msx1 Smoc1 Erbb2
Vps4b Eloa Daxx Sbno1 Scaf8 Cul3 Stxbp1 Nbea Usp22 Rnf111 Bmp2 Taf5 Kctd3 Ccm2 Nosip Gpaa1 Piezo1 Rad51d Col4a2 Sptssa Tefm Bmp1 Sp2 Wnt3 Alx1
Chuk Plpp3 Zic2 Kifbp Deaf1 Gpi1 Atp2b1 Rgma Mdh1 Slc35a3 Edn3 Syna Ddx24 Agk Rad17 Nup54 Cep295 Ywhaq Bmi1 Dcaf13 Gja1 Hand1 Arl6 Chrd Kdm6a
Dut Efl1 Rfx3 Gjb3 Ace Ate1 Prkci Letm1 Snrnp40 Memo1 Cul1 Abi1 2310011J03Rik Hlcs Uba1 Kcnj13 Ets1 Fgfr2 Sptan1 Ferd3l Dhx37 Zfp36l1 Lrrc8a Gcn1 Pofut1
Tsc1 Gm42742 Kras Bicra Ctbp2 Ppox Znrf3 Elp2 Mesp1 Tlk2 Bbox1 Rasa1 Gtf2i Bltp2 Slc2a1 Med31 Wasf2 Glmn Zfp622 Pmm2 Map2k5 Pitrm1 Haus4 Sp8 Kdm1a
Lipt1 Ipmk Spring1 Men1 Vps41 Smn1 Mdm4 Kmt2a St14 Nubpl Pkm Lig3 Adamts9 Uba3 Brd1 Ago2 Rps27 Thap11 Cimap3 Tgfbr1 Hif1a Commd1 Ddrgk1 Tedc1 Mrps25
Arap3 Dzip1l Sephs1 Kcnq1ot1 Mapkap1 Slc25a1 Foxd3 Slk Rapgef1 Irf6 Ndel1 Hus1 Hsp90b1 Cct5 Sfmbt2 Zfp949 Mllt10 Hgs Ccnq Cdc42bpb Uqcr10 Naa10 H2-Oa Tcf7l2 Baz1b
Ilk Coq6 Myo1h Hspg2 Drgx Rbm14 Dyrk1a Tgfb3 Usp39 Chmp5 Mtf1 Etv2 Gm20517 Mthfd1l Thoc3 Ptprj Adcy9 Larp7 Csnk2a1 Ofd1 Mdfi Zdhhc16 Nalcn Upf3a Scarb1
Rnaseh2b G6pdx Smc6 Foxh1 Dll1 Fbxl19 Robo2 Rps7 Aldh1a3 Foxn1 Pak4 Hand2 Cul7 Egr1 Kitl Got2 Dnmt1 Arid3b Faf2 Cars2 Kat6a Cab39 Tnrc18 Dhfr Nr5a2
Fbxo42 Nusap1 Nabp2 Ndufaf8 Dnmt3a Slc25a19 Cnot3 Crkl Trio Nup93 Pole4 Trim71 Rad51 Snx13 Mdga2 Cyfip1 Cmip Mapk14 Itgb1 Plod2 Prkar1a Trpm6 Cbx4 Ttc21b Marcksl1
Kctd5 Cherp Rrn3 Grk2 Vmp1 Gjc1 Foxf1 Mdh2 Zfp830 Nars2 Cdc20 Gcm1 Hnf4a Atp2a2 Pnpla6 Alx4 Pold3 Ehbp1 Pibf1 Msl1 Hoxb1 Snx3 Septin11 Ptprb Auts2
Dnmt3l Mttp Denr Nes Nr6a1 Fgf8 Fgf3 B3galnt2 Fgfr1 Efna5 Ska2 Pth1r Birc5 Irx1 Ppfia1 Chd1 Syde1 Mark2 Hectd1 Fgf9 Nanog Hipk1 Nle1 Atp6v0e2 Fkbp1a
Patz1 Gcm2 Cr1l Fbxw8 Fgd5 Dst Pbrm1 Hoxa2 Jun Arid3a Smarca5 Smg1 Cstf2 Nasp Trp53 Fzr1 Polr2j Sinhcaf Ptk7 Lemd2 Il6st Ubap2l Mrap Ttc4 Hesx1
Ptpn11 Sestd1 Zic3 Gadd45gip1 Tm9sf2 Pcsk6 Urm1 Becn1 Kif21a Pdgfra Tpk1 Tbx20 Ambra1 Mmachc Trpm7 Ccdc160 Zfp24 Polg Cdh1 Anks6 Zeb2 Wiz Cep97 Vezf1 Rrp8
Hhex Wnt3a Egfr Pnpla1 Strap Zfp462 Trrap Jup Ubn2 Zc3h13 Cripto Cyc1 Hdac8 Evx1 Procr Amot Coa5 Sec24b Itpk1 Zfp91 Tada3 Ttc1 Satb2 Cpox Pip5k1c
Fam32a Pcgf1 Ncoa3 Sart1 Tulp3 Tctn3 Ss18 Dapk3 Ugcg Ippk Eif4enif1 Notch1 Esr1 Adamts3 Lamtor4 Eprs1 Efnb2 Kdm2b Phip Wls Eno1 Rbbp8 Bmp4 Txnrd1 Erf
Nedd4 Rab6a Ssb Sox17 Ldb1 Rab34 Wdr19 Mrpl41 Sash1 Tpm1 Ezh2 Ipo4 Rxra Med23 Cops8 Bmp7 Poglut1 Ssrp1 Mecr Tbx2 Pxn Traf6 Mthfd2 Myh8 Ift57
Dido1 Casp9 Numb Pten Tsg101 Vps26a Ptf1a Dcp1a Igf2r Foxb1 Ctcf Ext1 Ndufa9 Dnm1 Xrcc1 Prickle1 Polr1d C3 Polr2e Sptbn1 Mrm3 Gne Erbb3 Nrp1 Strip1
Gng5 Pisd Recql4 Enpp2 Slc30a9 Wdr45b Dlc1 Bub1b Abca1 Gfra1 Tbcc Piga Rybp Plxnd1 Egr2 Jak2 Kdm8 Chd7 Hoxa3 Slc25a32 Wdr36 Flywch1 Nxn Hsd17b4 Palb2
Mdm2 Runx1 Tdo2 Myl1 Taf12 Cenpa C2cd3 Brk1 Ino80c Dmbt1 Mnat1 Mbd4 Npm2 Golga7 Zfp296 Sulf2 Foxj1 Mrtfb Shmt2 Pgap2 Vit Cecr2 Pik3c2a Itpr1 Cacna1c
Tmem161b Acvrl1 Aurka Lhx1 Ldoc1 Smg5 Tmem209 Cpt2 Hnrnpab Sart3 Terc Prmt3 Ncor1 Wnt1 Rbm22 Arih2 Pdgfc Srd5a3 Lmo4 Gjb2 Arpc3 Gen1 Smarce1 Trp63 Met
Tead1 Cdk8 Diaph3 Bptf Gnpnat1 Mfsd2a Bard1 Srf Gpc3 Tnnc1 Flrt3 Myrf Rbl2 Qki Pdcd7 Rad51c Hspa5 Aifm1 Dzip1 Rb1 Mcrs1 Zfp148 Zwint Nfe2l1 Axin1
Rack1 Dnm1l Brap Pgm1 Armc5 Colgalt1 Ppp3r1 Snapc2 Shroom3 Tm2d1 Mycn Zfp592 Pitx1 Sox2 Pkdcc Alg10 Alg3 Mbd6 Tln1 Myf5 Arpc1a Pdcd2 Pikfyve Mccc1 Scube1
Eya4 Adgra2 Map4k4 Ndufa11 Greb1l Itga5 Ret Lims1 Pex6 Tmod1 Pik3cb Arhgap31 Ptpn12 Rnaseh2a 1700003F12Rik Arl8b Ylpm1 Crb2 Wnt9b Otx2 Ift172 Srsf5 Kdr Zfp871 Pabir1
Pofut2 Apela Top2b Mfn1 Kat7 Mndal Ehmt1 Gab1 Cluh Pax2 Ube3b Rpl38 Bcl7a Pdha1 Nup98 Metap2 Pelo Clcc1 Arpc5 Pparg Tmem107 Ufl1 Tecr Itgb8 Cluap1
Gys1 Apaf1 Ggnbp2 Jag1 Tfap2a Macf1 Scrib Rnaseh1 Dag1 Hars2 Csnk2b Pigq Dph1 Adam17 Vps53 Bcas3 Set Fgg Kif3a Tusc3 Hhip Bbs4 E4f1 Rfc1 Epb41l5
Msgn1 Hspd1 Dpy30 Arid1a B9d1 Pou2f1 Mis18a Ankrd11 Ahctf1 Rnf2 Supt20 Vcan Sec23a Gnb1 Wdr24 Mad2l2 Cript Mrpl44 Prl8a2 Taf10 Med1 Fus Mettl3 Pax1 Tek
Rbm45 Cc2d2a Cep135 Hipk2 Foxc1 Cops9 C1qbp Supv3l1 Trib1 Ppp2ca Hibch Xrcc3 Lmo2 Cdc42 Plcb3 Tbx4 Epcam Etfa Smad1 Myo9a Zfp609 Dicer1 Tnf Bmp5 Gmnn
Hmgn2 Prdm1 Utp3 Amhr2 F5 Trp53bp2 Dctn6 Ap2s1 Rheb Ino80d Ipo11 Cdk17 Kif1b Zdhhc15 Clptm1 Tmem231 Pex2 Mthfd1 Utp4 Zeb1 Psen1 Pax6 Dab2 Foxp4 4933434E20Rik
Ramac Tbx1 Chm Syf2 Ar Hsf1 Rraga Bmp10 Ripply3 Zfp110 Brwd3 Hmgcl Chrng Cnnm2 Sall2 Jag2 Chchd1 Plag1 Asb4 Tsc2 Rttn Scnn1a Cep83 Pgap1 Pex19
Ptch1 Chd4 Cenpu Gtf2ird1 Celf1 B9d2 Luzp1 Atmin Ciapin1 Vcl Pprc1 Cycs Cybb Fut8 Hoxb13 Paxip1 Fermt2 Rps12 Dld Zfp503 Arhgef12 Foxa2 Rspo3 Gins1 Mad2l1
Nkx3-2 Ptbp1 Ubxn2a F2 Trim59 Ssbp3 Pqbp1 L3mbtl3 Sppl3 Cep55 Get1 Myb Nsmce2 Foxo1 Rest Pnn Nprl2 Pcgf6 Aimp2 Prdm12 Nrbp1 Grip1 Rab11a Kif11 Ep400
Ddx10 Cdon Lamb1 Esrrb Rbbp4 Sema3e Hyls1 Klf16 Tjp2 Lep Aurkb Otud4 Ly6e Pold1 Nobox Aldh1a2 Rpgrip1l Ranbp1 Cdk13 Shb Anapc15 Emg1 Mvk Nup133 Rad54l2
Lamc1 Med12 Slc25a20 Mecom Mapk7 Grhl3 Znhit1 Pdia3 Serpinb5 Inpp5e Xpo1 Pierce1 Chst11 Chordc1 Shh Ccdc93 Sass6 Itgb3 Ext2 Cfl1 Gas2l2 Ipo7 Mars2 Casp8 Tmem41b
Zmynd11 Intu Ripk4 Pdzk1 Adam10 Lman2l Dnajc24 Fuz Tpt1 Mnt Taf8 Vezt Rab23 Prdm15 Rac1 Wdr59 Gxylt1 Krt14 Nrarp Mfn2 Tcea1 Krt8 Hoxb2 Foxg1 Gpx4
Lrp12 Lhfpl2 Ttpa Dhx30 Tmx2 Tacc3 Espl1 Mtch2 Ubp1 Grhl2 Klf5 Slc8a1 Pkmyt1 Bcl9 Slc31a1 Cramp1 Tmed2 Hmg20a Exoc4 Zfat Jak3 Kif16b Brd4 Ercc6l Polr3gl
Klb Yap1 Cdh2 Brca1 Rax Stip1 Hnf1b Chd8 Ube2f Opa1 Ski Pfdn1 Rps6ka6 Cox6b1 Edn1 Rnf4 Dlg1 Cul4b Tbx3 Micu1 Specc1l Dph3 Porcn B4galt5 Ints15
Ift140 Nog Nr5a1 Gli3 Tle3 Aimp1 Atp6v0c Vrtn Slc20a2 Tmem132a F3 Gtpbp8 Clpx Pot1b Nfatc3 Ccdc40 Gdf3 Lats2 Ssr2 Aph1a Pot1a Mrpl3 Wdcp Acaca Ndufb5
Ect2 1700067K01Rik Dnajc16 Plagl1 Lin28a Twist1 Ankrd52 Sufu Sprtn Dnah11 Pdhb Wt1 Lmnb1 Rgl1 Slc40a1 Arf4 Actr5 Tal1 Dda1 Slmap Nsd1 Smad5 Ep300 Setd2 Prrx1
P4ha1 Gas1 Dlx5 Pbx1 Dll3 Bmpr2 Ddx39a Dhx9 Six3 Mtx2 Plod3 Rnaseh2c Brat1 Chtf18 Tasp1 Slc35d1 Dync2li1 Tcf15 Otulin Ube2m Noa1 Mrpl22 Zmiz1 Mixl1 Ift56
Cyp4f39 Gldc Mesp2 Fgf10 Sepsecs Ubr5 Psmg1 Tbr1 Klf2 Rev3l Polr2b Atg7 Zfp532 Trit1 Mterf4 Grem1 Cep164 Afdn Rad9a Stk35 Immt Sptlc1 Scn5a Alkbh1 Itgb7
Tra2b Actr8 Hsp90ab1 Cdc25a Fancl Tubgcp2 Urb1 Ints10 Cdh5 Rdh10 Eipr1 B4gat1 Dsp Vangl2 Ddx6 Xbp1 Lbx1 Sh3pxd2b Ruvbl2 Smad2 Elp1 T Cep152 Atp2c1 Fdxr
Il11ra1 Smarcc1 Hs3st1 Nodal Fkbp10 Mob4 Pcyt1a Thoc6 Rfx4 Cops2 Nubp2 Amt Dctn1 Mrpl58 Foxi3 Terf1 Flvcr2 Zfp628 Gnl3 Htr2b Cep20 Dchs1 Dnaaf2 Acvr1b Dclre1b
Gata6 Cdx2 Prrc2c Tmem70 Ugdh Ccp110 Smad7 Ppm1b Cfap53 Det1 Csde1 Dpf2 Mb Serpinh1

Exact source: MP:0014134
